TG(20:3(5Z,8Z,11Z)/18:1(11Z)/18:3(9Z,12Z,15Z))
Homo sapiens, Harmonizome dataset HMDB Metabolites of Enzymes

Link: http://www.hmdb.ca/metabolites/HMDB51042
Set type: metabolite
Association: protein-metabolite associations by manual literature curation
Measurement: association by literature curation

Genes (34):
- PLB1 (phospholipase B1)
- CD36 (CD36 molecule (CD36 blood group))
- APOA1 (apolipoprotein A1)
- PNPLA4 (patatin like domain 4, phospholipase and triacylglycerol lipase)
- SLC27A1 (solute carrier family 27 member 1)
- PNLIPRP1 (pancreatic lipase related protein 1)
- CPT2 (carnitine palmitoyltransferase 2)
- APOA5 (apolipoprotein A5)
- APOA4 (apolipoprotein A4)
- MOGAT1 (monoacylglycerol O-acyltransferase 1)
- DGAT1 (diacylglycerol O-acyltransferase 1)
- CPT1A (carnitine palmitoyltransferase 1A)
- PNPLA3 (patatin like domain 3, 1-acylglycerol-3-phosphate O-acyltransferase)
- MOGAT3 (monoacylglycerol O-acyltransferase 3)
- LIPG (lipase G, endothelial type)
- MGLL (monoglyceride lipase)
- MTTP (microsomal triglyceride transfer protein)
- CPT1B (carnitine palmitoyltransferase 1B)
- LIPE (lipase E, hormone sensitive type)
- DGAT2 (diacylglycerol O-acyltransferase 2)
- CES1 (carboxylesterase 1)
- LPL (lipoprotein lipase)
- APOC3 (apolipoprotein C3)
- P4HB (prolyl 4-hydroxylase subunit beta)
- CEL (carboxyl ester lipase)
- APOE (apolipoprotein E)
- PNLIPRP2 (pancreatic lipase related protein 2 (gene/pseudogene))
- LIPF (lipase F, gastric type)
- MOGAT2 (monoacylglycerol O-acyltransferase 2)
- CETP (cholesteryl ester transfer protein)
- PNLIP (pancreatic lipase)
- LIPC (lipase C, hepatic type)
- APOB (apolipoprotein B)
- LIPA (lipase A, lysosomal acid type)
